Organism: Bos taurus
Source: Gene Ontology annotations
Aspect: biological process
Evidence codes: IBA biological aspect of ancestor; IEA electronic annotation

Genes annotated directly (2):
- TCAF2 (TRPM8 channel associated factor 2): involved in, IBA
- ITGB1BP1 (integrin subunit beta 1 binding protein 1): involved in, IEA

Further genes annotated to more specific terms (14):
- CHP1 (calcineurin like EF-hand protein 1)
- ERBB2 (erb-b2 receptor tyrosine kinase 2)
- KCNB1 (potassium voltage-gated channel subfamily B member 1)
- INPP5K (inositol polyphosphate-5-phosphatase K)
- MIEF2 (mitochondrial elongation factor 2)
- HRAS (HRas proto-oncogene, GTPase)
- MFF (mitochondrial fission factor)
- DMTN (dematin actin binding protein)
- CIB1 (calcium and integrin binding 1)
- FYN (FYN proto-oncogene, Src family tyrosine kinase)
- GDI1 (GDP dissociation inhibitor 1)
- TCAF1 (TRPM8 channel associated factor 1)
- C2CD5 (C2 calcium dependent domain containing 5)
- PDZK1 (PDZ domain containing 1)

GO term: regulation of protein targeting to membrane
Any process that modulates the frequency, rate or extent of the process of directing proteins towards a membrane, usually using signals contained within the protein.
Identifier: GO:0090313
Parent terms: is a regulation of cellular localization; is a regulation of protein targeting
Regulates: regulates protein targeting to membrane
Child terms with annotated genes: positive regulation of protein targeting to membrane (12); negative regulation of protein targeting to membrane (4)
